SNAPC5 (small nuclear RNA activating complex polypeptide 5)
Homo sapiens, ChEA3 tissue library, urinary

Content: genes co-expressed with the factor in samples of this tissue

Co-expressed genes (300):
TSTD3P, MDP1, CHMP4A, VMA12, EMG1, NUDT7, SRP54-AS1, RPS4XP16, SYNJ2BP-COX16, SERGEF, TZMP1, RP11-643G16.4, RP11-756A22.7, CCL27, RP11-505K9.4, SRA1, RP1-302G2.5, DEFB109D, MRPS31P4, REP15, RNASE4, PAIP2, ATE1OSP, ST7, PGA5,
CTXN2, SMIM26, MIPEPP3, CTD-2313N18.7, AC016582.2, PIGBOS1, GLUD1P2, FAM187B2P, GLUD1P3, PGBD4P3, RP11-77K12.5, NOL12, RP5-937E21.8, WASHC2FP, ZDHHC4, RP11-369J21.13, CTD-2285G11.1, MISFA, XX-FW81066F1.2, AC018804.6, THTPA, LGALS9DP, ANG, RP4-614O4.11, SIGLEC22P,
PFN1P3, CWC15, PPP1R2P1, TRGV1, CCDC192, TEX12, VPS11, SUGT1P1, MRPL46, RP11-193F5.4, RP11-343C2.9, XXBAC-BPG181B23.6, RP11-403I13.9, RP11-382B18.5, ZNF705EP, H3P4, PKD1L3, AC090958.5, RP11-236F9.2, AC130709.1, RP11-402G3.5, BMS1P21, FAM238A, RP11-407P15.1, RP11-27I1.4,
OVCA2, CHRM1, RP11-23J9.6, RP11-508N22.9, C1QTNF9B, SMURF2P1, RP11-885B4.2, SPTLC1P1, MRPL35P3, FAM86FP, ANTXRLP1, RP11-96L14.7, AP003419.11, AP002884.2, RP11-402G3.3, NBDY, TEX21P, RP11-108M9.5, ULK4P2, RP11-727A23.1, GOLGA8M, RP11-464D20.2, LA16C-306E5.2, RPS10P2, RFPL1,
RP11-903H12.5, PFN1P4, OR52H2P, CEP164P1, RP11-474N8.9, RP11-123K3.4, PARP4P3, TRGV2, AC055876.1, BMS1P7, BMS1P12, RP11-586K12.13, AC007272.3, SPAAR, PFN1P6, MBLAC1, SLC30A5, RP11-403P17.5, AC131097.4, RP11-58C22.1, RP11-84A14.6, AC213203.1, PHF24, HCG27, RP11-89K11.1,
AC023908.1, ULK4P1, RP11-795F19.5, MICE, IDSP1, PTCHD3P1, MRPL36, RP11-266K4.1, RP11-403F21.4, MBL1P, RP11-81A22.5, ZNF705A, ENPP7P1, RP11-119D9.4, RP11-23J9.7, OR52V1P, RP11-157L3.6, C14orf180, TRGV3, RP11-73B2.6, GS1-259H13.13, AC243587.1, HMGN2P5, RP13-33H18.1, RP11-303G3.6,
WASHC2EP, NDUFV2P1, ADAM21, UBXN8, OR5AH1P, PPP1R2, NPPA, YTHDF3, VXN, RPL23AP53, LINC00674, LMO7DN, PFN1P8, RP11-301M17.1, FAM86HP, RP11-697N18.3, RP11-529H20.3, RP11-763B22.3, AC005779.2, RP11-834C11.7, TAS2R12P, PRPF18, BMS1P4, RP11-506K19.1, RNASE3,
CH17-13I23.3, GPR79P, CTC-295J13.3, ACOT6, NUPR2, CYP4F25P, UCHL3, CTD-2666L21.1, DEFB109B, RP11-113D6.10, CYP2G1P, RAB40AL, OR5BK1P, OR7E47P, GPS2, TPTE2P3, GJA9, RP3-465N24.5, HSFY2, CCDC196, ORAI3, CR848007.2, OR2A1, RP11-605P22.1, RP11-213G2.1,
CCPG1, RPL23AP51, AGAP10P, SNUPN, NINJ2, RP11-55J15.2, RP11-100G15.10, NKAPP1, OR6E1P, AC027682.1, RAB3A, RP11-50E11.2, BBOF1, AC004381.8, RP11-104G3.2, RNASE2, AGAP13P, RPS21P4, SPDYE18, HMGN2P28, TPTE2P6, RP11-134G8.6, CIBAR1, ANKRD62P1, PRSS51,
TRIM26BP, RPL23AP1, ALX3, RP11-262H14.11, RP11-727A23.8, RP11-404P21.9, RP11-340E6.1, SMIM10L2B, GLUD1P6, TBC1D26, NRN1L, FAM90A1, RP3-511B24.5, BLID, ZBTB32, AC010547.9, RP5-875O13.6, ADAM20P1, GCSHP3, RPSAP41, RP11-848G14.2, RP11-1223D19.2, RP11-12A20.11, OR7E12P, RP11-295P9.13,
RP3-370M22.8, BTNL10P, RP11-111F5.5, NR2E3, IFITM4P, ATG101, RP11-119F19.4, RP11-98L12.2, ARSLP1, ZNF174, ESRRAP2, HMGN2P27, EEF1DP2, ZNF57, OR3A3, AC144568.4, RP11-472I20.5, TDH, RP11-214K3.25, RP11-322E11.6, SAPCD1, STRIP1, RPL23AP34, UBE2Q2P16, RP11-15H20.8,
RIOX1, AC092835.2, MYOT, RPL23AP65, RP1-37E16.12, SIGLEC16, FAM187A, RP11-134E15.1, HCG22, ZCCHC18, C16orf46, TRBV27, RP11-453E17.3, PIK3R6, ZNF23, RPS3AP34, INCA1, RP3-461F17.3, ABHD16A, KRTAP5-2, KLRA1P, RP13-512J5.1, HMGB1P35, RP1-172H20.4, BRD3OS
